Organism: Homo sapiens
Source: miEAA, miRTarBase mature

microRNAs (24):
hsa-miR-155-5p, hsa-miR-4801, hsa-miR-361-5p, hsa-miR-383-3p, hsa-miR-24-3p, hsa-miR-4439, hsa-miR-583, hsa-miR-4284, hsa-miR-92a-3p, hsa-miR-4746-3p, hsa-miR-4731-3p, hsa-miR-1827, hsa-miR-193b-3p, hsa-miR-4466, hsa-miR-675-5p, hsa-miR-877-3p, hsa-miR-5002-3p, hsa-miR-3136-5p, hsa-miR-4639-5p, hsa-miR-1276, hsa-miR-943, hsa-miR-7977, hsa-miR-1260b, hsa-miR-4311

microRNA set: VCPIP1
